Disease: Dowling-Degos disease
Species: Rattus norvegicus
Database: Rat Genome Database disease ontology annotations
Description: A pigmentation disease characterized by a reticulate pattern of abnormally dark skin coloring, particularly in the body's folds and creases.
Identifier: DOID:0060256
Synonyms: acropigmentatio reticularis; dark dot disease; DDD; Dowling-Degos-Kitamura disease; reticular pigment anomaly of flexures; RPK
Parent terms: is a Hyperpigmentation; is a Genetic Skin Diseases; is a Papulosquamous Skin Diseases
Child terms with annotated genes: reticulate acropigmentation of Kitamura (1); Dowling-Degos Disease 4 (1); Dowling-Degos Disease 2 (1); Dowling-Degos Disease 1 (1)
Evidence codes: ISO sequence orthology

Genes annotated directly: ISO from CTD (4):
- Adam10 (ADAM metallopeptidase domain 10)
- Krt5 (keratin 5)
- Pofut1 (protein O-fucosyltransferase 1)
- Poglut1 (protein O-glucosyltransferase 1)
